# Myeloid cell, Skin, Squamous Cell Carcinoma

Organism: Homo sapiens
Source: CellMarker 2.0
Tissue: Skin
Condition: Squamous Cell Carcinoma

Marker genes (4):
- HLA-DRB1 (major histocompatibility complex, class II, DR beta 1): experiment (PMID 32579974)
- LYZ (lysozyme): experiment (PMID 32579974)
- HLA-DRA (major histocompatibility complex, class II, DR alpha): experiment (PMID 32579974)
- HLA-DQB2 (major histocompatibility complex, class II, DQ beta 2): experiment (PMID 32579974)

Cell Ontology: CL:0000763
Papers: Multimodal Analysis of Composition and Spatial Architecture in Human Squamous Cell Carcinoma. Cell 2020 (PMID 32579974)
